Organism: Homo sapiens
Source: Harmonizome dataset CCLE Cell Line Gene Expression Profiles
Set type: cell line
Association: gene-cell line associations by differential expression of gene across cell lines
Measurement: gene expression by microarray

High expression (174):
GKN1, CCNYL1, BLCAP, KDM2A, KDM6A, GSTP1, PPP1CA, PITPNM1, KRT80, RHOD, IVL, UPK1B, USP31, TSC22D2, LOC100506431, CDK2AP2, RAP2B, ITGB6, SYT12, BPGM, SKIL, DIP2B, PLCXD2, IFFO2, ARPC1A,
FOXI1, CLDN8, BUD31, MYO1B, ACKR3, RPS6KB2, SSH3, NDUFV1, ENTPD3, CROT, CDH23, CAST, TRAFD1, PAWR, SPACDR, MAPRE1, GPR87, GKN2, EPB41L1, APOBEC3A, MYL6, CASQ1, ZNHIT1, BMP2, DUOXA1,
OLFML2A, UPK3B, FBLN1, GALNT1, GRHL3, GNB2, RDX, ZNF655, TMPRSS11E, PEDS1, TSPAN2, CABP4, TMEM134, KIF23, AP4M1, RALGAPB, ATF3, OLR1, DAAM1, SPRR3, LYPD3, SPINK7, SNX31, LYLDT1, NGB,
YWHAB, KRT13, UPK1A, NEDD1, ILRUN, SLC6A2, RAB21, TRAM1, GID8, TMEM40, RHOBTB3, RPRD1B, ANKLE2, STRA6, FILIP1L, GJB4, UBE2D1, SACK1D, SLC12A6, ZSCAN25, TPX2, NPTN, ZGPAT, EDN1, GRHL2,
PLEKHG6, RYK, AIP, KIF3B, MEST, CLDN4, ZSCAN20, SLC71A2, LUZP2, CORO1B, ZNF334, CDIN1, EMC4, AFAP1L2, TMTC3, BAIAP2L1, FOSB, KRT4, NCOA7, C8orf48, MAST4, NEDD9, KRT5, NUAK1, FGFR2,
LYPD5, PTGS2, CALML3, KCTD11, ZNF488, MID1, ARMC10, KRT83, EPHX3, TUSC3, SAMD9, ENTPD7, INPP5A, SRPK2, SERPINB7, TES, KL, AAK1, CDH1, MICALL1, ANKRD13D, ZNF365, RPN1, CDC42EP3, PSG5,
SACK1C, ITPKC, KCNMB1, TMED2, SMURF1, ZNF789, DDX47, SALL4, CLIP1, MACC1, WNT7B, PCBP2, AGFG2, CTSH, EPHB4, CYP24A1, PPP1R12B, RNF10, DRC11, EDARADD, POLD4, TAF4, MTCL2, LGALS14

Low expression (127):
- RABEPK (Rab9 effector protein with kelch motifs)
- PSTPIP1 (proline-serine-threonine phosphatase interacting protein 1)
- SRRM2 (serine/arginine repetitive matrix 2)
- FGF16 (fibroblast growth factor 16)
- SLC9C2 (solute carrier family 9 member C2 (putative))
- PCDH8 (protocadherin 8)
- COPG2 (coat protein complex I subunit gamma 2)
- KCTD6 (potassium channel tetramerization domain containing 6)
- LCORL (ligand dependent nuclear receptor corepressor like)
- ALKBH7 (alkB homolog 7, RNA demethylase)
- YBEY (ybeY metalloendoribonuclease)
- FAM167B (family with sequence similarity 167 member B)
- PROX1-AS1 (PROX1 antisense RNA 1)
- CTH (cystathionine gamma-lyase)
- NKD2 (NKD inhibitor of Wnt signaling pathway 2)
- LOC100506289
- LINC00261 (long independently transcribed non-coding RNA 261)
- IFNK (interferon kappa)
- VPS11 (VPS11 core subunit of CORVET and HOPS complexes)
- AQP11 (aquaporin 11)
- MEF2D (myocyte enhancer factor 2D)
- LOC100507283
- BKGD (beta-keto-L-gulonate decarboxylase)
- ALDH9A1 (aldehyde dehydrogenase 9 family member A1)
- ZNF696 (zinc finger protein 696)
- MLST8 (MTOR associated protein MLST8)
- KCNIP2 (potassium voltage-gated channel interacting protein 2)
- LY6G6D (lymphocyte antigen 6 family member G6D)
- GATD3 (glutamine amidotransferase class 1 domain containing 3)
- IGIP (IgA inducing protein)
- CBLN4 (cerebellin 4 precursor)
- MSTN (myostatin)
- LONP1 (lon peptidase 1, mitochondrial)
- NUDT6 (nudix hydrolase 6)
- ATP5F1D (ATP synthase F1 subunit delta)
- NDUFB10 (NADH:ubiquinone oxidoreductase subunit B10)
- S100Z (S100 calcium binding protein Z)
- LOC100506258
- ZNF425 (zinc finger protein 425)
- PCDHGC5 (protocadherin gamma subfamily C, 5)
- APRG1 (APRG1 tumor suppressor candidate)
- SLIT2-IT1 (SLIT2 intronic transcript 1)
- SPATC1L (spermatogenesis and centriole associated 1 like)
- OR7D2 (olfactory receptor family 7 subfamily D member 2)
- CLCN5 (Cl-/H+ antiporter 5)
- FAM216A (family with sequence similarity 216 member A)
- KCNJ2-AS1 (KCNJ2 antisense RNA 1)
- PDHB (pyruvate dehydrogenase E1 subunit beta)
- LINC00299 (long independently transcribed non-coding RNA 299)
- DRC12 (dynein regulatory complex subunit 12 homolog)
- AKAP4 (A-kinase anchoring protein 4)
- VPS28 (VPS28 subunit of ESCRT-I)
- EMSY (EMSY transcriptional repressor, BRCA2 interacting)
- MIR7-3HG (MIR7-3 host gene)
- AGTPBP1 (ATP/GTP binding carboxypeptidase 1)
- OR2L13 (olfactory receptor family 2 subfamily L member 13)
- LOC100652972
- RAB29 (RAB29, member RAS oncogene family)
- DIO1 (iodothyronine deiodinase 1)
- LOC100507547 (uncharacterized LOC100507547)
- C16orf95 (chromosome 16 open reading frame 95)
- HPS5 (HPS5 biogenesis of lysosomal organelles complex 2 subunit 2)
- MUC13 (mucin 13, cell surface associated)
- RSAD1 (radical S-adenosyl methionine domain containing 1)
- UBE2E2 (ubiquitin conjugating enzyme E2 E2)
- LOC100132356 (uncharacterized LOC100132356)
- SUGP2 (SURP and G-patch domain containing 2)
- COA5 (cytochrome c oxidase assembly factor 5)
- SCML2 (Scm polycomb group protein like 2)
- POLG2 (DNA polymerase gamma 2, accessory subunit)
- RFPL1S (RFPL1 antisense RNA 1)
- RAD23A (RAD23 nucleotide excision repair protein A)
- ELANE (elastase, neutrophil expressed)
- RLN3 (relaxin 3)
- ERG (ETS transcription factor ERG)
- WDR13 (WD repeat domain 13)
- ZC3H11D (zinc finger CCCH-type containing 11D)
- PROK1 (prokineticin 1)
- FREM3 (FRAS1 related extracellular matrix 3)
- SMYD3 (SET and MYND domain containing 3)
- SOX8 (SRY-box transcription factor 8)
- FAM186B (family with sequence similarity 186 member B)
- UBASH3A (ubiquitin associated and SH3 domain containing A)
- OCEL1 (occludin/ELL domain containing 1)
- CFAP210 (cilia and flagella associated protein 210)
- AJAP1 (adherens junctions associated protein 1)
- ATP8B4 (ATPase phospholipid transporting 8B4 (putative))
- CARF (calcium responsive transcription factor)
- PIP4P2 (phosphatidylinositol-4,5-bisphosphate 4-phosphatase 2)
- WDR45 (WD repeat domain 45)
- GREB1 (growth regulating estrogen receptor binding 1)
- YJU2B (YJU2 splicing factor homolog B)
- MXI1 (MAX interactor 1, dimerization protein)
- DHPS (deoxyhypusine synthase)
- BICD1 (BICD cargo adaptor 1)
- HSPA12B (heat shock protein family A (Hsp70) member 12B)
- ADAMTS19 (ADAM metallopeptidase with thrombospondin type 1 motif 19)
- REX1BD (required for excision 1-B domain containing)
- TGDS (TDP-glucose 4,6-dehydratase)
- NTHL1 (nth like DNA glycosylase 1)
- ARHGEF2 (Rho/Rac guanine nucleotide exchange factor 2)
- SNORD114-3 (small nucleolar RNA, C/D box 114-3)
- SH3BP5L (SH3 binding domain protein 5 like)
- PLAC8L1 (PLAC8 like 1)
- CABP1 (calcium binding protein 1)
- KIF17 (kinesin family member 17)
- LRRC19 (leucine rich repeat containing 19)
- MAFG (MAF bZIP transcription factor G)
- PALS2 (protein associated with LIN7 2, MAGUK p55 family member)
- ABCC11 (ATP binding cassette subfamily C member 11)
- PPOX (protoporphyrinogen oxidase)
- ADAMTS14 (ADAM metallopeptidase with thrombospondin type 1 motif 14)
- CEP68 (centrosomal protein 68)
- NDUFS3 (NADH:ubiquinone oxidoreductase core subunit S3)
- LOC90834
- GCNA (germ cell nuclear acidic peptidase)
- TTC17 (tetratricopeptide repeat domain 17)
- DDC (dopa decarboxylase)
- ZNF500 (zinc finger protein 500)
- MAST3 (microtubule associated serine/threonine kinase 3)
- THAP6 (THAP domain containing 6)
- FLJ38379
- SMTNL2 (smoothelin like 2)
- TXLNG (taxilin gamma)
- EEF2 (eukaryotic translation elongation factor 2)
- SLC25A27 (solute carrier family 25 member 27)
- KYAT1 (kynurenine aminotransferase 1)

Gene set: CAL29
cell line derived from urinary_tract (Cancer Cell Line Encyclopedia)
